Organism: Homo sapiens
Source: Orphanet rare diseases and associated genes

Associated genes (1):
- BRAF (B-Raf proto-oncogene, serine/threonine kinase): disease-causing somatic mutation(s), PMID:25532942

Disease: Syringocystadenoma papilliferum
A rare non-malignant adnexal neoplasm that originates from the apocrine or eccrine sweat glands and is characterized histologically by cystic, papillary, and ductal invaginations into the dermis lined by double-layered outer cuboidal and luminal high columnar epithelium and connected to the epidermis. Dilated capillaries and a dense infiltrate of plasma cells are characteristic. Clinically, lesions are asymptomatic with a heterogeneous, non-distinctive appearance ranging from skin-colored to pink papules or plaques, occurring most commonly in the head and neck area.
Identifier: ORPHA:840
Parent terms: is a Genetic skin tumor or hamartoma; is a Rare skin tumor or hamartoma
